Compound: COPPER
Species: Homo sapiens
Database: DSigDB
Evidence: text mining of abstracts

Genes named with it (184):
- TPR: PMID 21866394, 21587183, 20356026, 23646780, 23743049, 23496429
- EREG: PMID 23434564, 23103468, 21074487, 22402580, 23220533, 24895493
- FBN2: PMID 22575377, 24388092, 21216528, 21222116, 22781144, 22324999
- FGD1: PMID 21664993, 22018546, 22171516, 23975553, 23603471, 21136286
- VCAM1 (vascular cell adhesion molecule 1): PMID 22385396, 22385396, 21946535, 21946535, 22770994, 24225134
- TRAPPC9: PMID 20508984, 21377788, 23179219, 22874873, 23179167, 21431311
- ACE: PMID 21180717, 23360467, 23019066, 23646185, 21489137, 23332833
- COX8C: PMID 22989113, 24657870, 23065468, 21708098, 21618062, 21984018
- SERPINB2: PMID 21280128, 24596465, 21280127, 20589322, 20589322, 20171267
- SLC25A16 (solute carrier family 25 member 16): PMID 24690560, 20005082, 21904760, 23781509, 20337034, 24259519
- PI3: PMID 21452380, 22836215, 22956320, 23131113, 24185827, 22349760
- ATOX1: PMID 22899077, 23076326, 21322478, 22285228, 22578168, 22320662
- GPSM3: PMID 23413963, 24911627, 24196417, 24380376, 22132877, 24018837
- LDHA: PMID 24053214, 22178277, 20169605, 21722700, 21943386, 22981796
- OPTN: PMID 21290070, 21419922, 24824707, 24691572, 23183960, 23252394
- SOD3: PMID 23329142, 23339859, 23884884, 24024135, 22753205, 22217996
- TARBP2: PMID 21075965, 20711683, 23598255, 22029782, 21239157, 19946757
- CYGB: PMID 24491713, 24595621, 21595052, 23583597, 24713513, 24312521
- F3: PMID 22738721, 20547423, 23007736, 24416615, 20734839, 23043066
- HEBP1: PMID 23576095, 24989472, 24462598, 21643505, 24915933, 22564156
- ASPA: PMID 23199288, 23837308, 21072851, 23692978, 24296135, 22633261
- AWAT2 (acyl-CoA wax alcohol acyltransferase 2): PMID 22206074, 23093768, 20462520, 20412396, 21549078, 21107914
- GPX1: PMID 21113796, 20018346, 24648102, 22773437, 22694286, 20591624
- HAMP: PMID 24995690, 20713108, 20164366, 20726229, 19820055, 24567067
- HSPA5: PMID 23161089, 21815057, 22342161, 22342161, 22692975, 20920558
- POLD4: PMID 20573724, 24905917, 20207050, 21319953, 23033007, 22261313
- MTR: PMID 21919230, 24250921, 22372359, 19851743, 20090508, 22391792
- SUOX: PMID 21071859, 21072861, 21660547, 21239558, 22370186, 23595682
- MRPL23: PMID 20423081, 20141569, 21212878, 22208282, 20144654, 23519153
- TYRP1: PMID 20298220, 22582132, 22750002, 24479872, 24479872, 24113165
- ISYNA1: PMID 21161629, 22078195, 20207050, 22425406, 20627450, 23031516
- TTR: PMID 22245802, 23973496, 23245729, 23284609, 22033193, 23398536
- TGFBI (transforming growth factor beta induced): PMID 21897129, 20012085, 22841720, 20128885, 20128885, 20829360
- CHRM1: PMID 24004032, 25025229, 24031663, 20967327, 22608709, 23891700
- TNF: PMID 21294443, 20064106, 21072851, 24855044, 20207050, 20946909
- CYCS: PMID 20472459, 20442397, 24662147, 24798901, 23543476, 22248670
- HERC2: PMID 20221439, 24462598, 20852911, 22100509, 21128001, 22562713
- PVALB: PMID 20070118, 23983210, 21429825, 23561125, 21287605, 22841066
- GGT2P: PMID 23156706, 21681009, 19685012, 21360925, 20332251, 21190397
- IL2: PMID 22339089, 22139496, 22402883, 24724468, 23134680, 22659008
- CYP2C8: PMID 20638923, 21238623, 21238623, 21238623, 22988853, 24599699
- SLC31A2: PMID 21151468, 22445756, 23450501, 19813030, 24320028, 22683637
- KSR1: PMID 22805823, 24185215, 24596292, 23184332, 22972388, 20951513
- ME3: PMID 22019308, 23210990, 22988853, 24338681, 24680578
- UBL4A: PMID 23210990, 20600438, 23229194, 23660017, 23660017, 24595737
- SHBG: PMID 23399389, 20833896, 20722416, 21604787, 20569928, 20967297
- NDUFA5: PMID 21249223, 21390523, 21265534, 24435165, 21911081, 24185215
- DECR1: PMID 20828869, 21078395, 21620958, 21833542, 22522579, 24671306
- AGT: PMID 20378166, 20420206, 23443725, 23934707, 24363997, 24924945
- SLC4A1: PMID 20044148, 20084666, 21878323, 21419523, 21901653, 20647314
- CUL2: PMID 21600182, 22651379, 24432726, 24834987, 23578330
- ATP4A: PMID 23775668, 23661118, 22607526, 23718549, 23123516, 20814685
- MPO: PMID 23500400, 20691497, 19820905, 21987117, 20496947, 20519173
- IGLL3P (immunoglobulin lambda like polypeptide 3, pseudogene): PMID 19816719, 24444287, 22128742, 24636275, 21770184, 24757299
- AOC3: PMID 21498682, 21828039, 20684524, 20052994, 20155950, 21471330
- IRF6: PMID 22819698, 23466443, 23109506, 22369063, 24597308, 21145306
- XIAP: PMID 20154138, 23780468, 21426304, 23650006, 20517649
- KRT7: PMID 20459548, 22716208, 21681009, 21681009, 24061518, 24061518
- AATF: PMID 24120228, 21080225, 21080225, 24595748, 24558814, 23573920
- GCK: PMID 20817199, 23733180, 21960118, 21072861, 22350106, 22960963
- VEGFA: PMID 24426200, 24426200, 23083929, 24314864, 22644803, 24632085
- GINS1: PMID 24785710, 23660017, 23660017, 20852911, 24595737, 24854705
- REXO1L1P: PMID 21305293, 20821435, 23551883, 21216094, 23721848, 20600438
- HBG2: PMID 21424722, 21512804, 22411945, 20809271, 22508546, 22372787
- COMMD1: PMID 24697840, 24758744, 25007851, 22147205, 22130675, 20550661
- PDXP: PMID 22102027, 19896729, 21735195, 20936320, 22339086, 24704518
- MAPK3: PMID 22279179, 20207050, 21319953, 22842628, 22085843, 24717435
- TBX1: PMID 23817835, 24813284, 22402580, 24813960, 24595490, 20371945
- AURKB: PMID 19836886, 20638923, 19529937, 20207050, 22920946, 20061635
- GLI2 (GLI family zinc finger 2): PMID 23093768, 21336677, 19965596, 23562345, 22295871, 22633261
- MAOB: PMID 20162187, 20184236, 22117562, 23924738, 24529308, 24529308
- KCNJ3 (potassium inwardly rectifying channel subfamily J member 3): PMID 24262415, 24713562, 20432653, 24952346, 24607527, 21367826
- SRM: PMID 22284492, 24444908, 24671040, 24786245, 24334981, 24881552
- SOD1: PMID 21608265, 23414135, 22124795, 22124795, 20393840, 22435664
- CDT1: PMID 23104637, 20885916, 21229388, 21229388, 21646863, 22258826
- APP: PMID 20598459, 22145082, 22992540, 24276282, 22542740, 22542740
- MINDY3 (MINDY lysine 48 deubiquitinase 3): PMID 22105377, 20089320, 21425322, 20928920, 21283844, 23915383
- CYREN: PMID 22493666, 22341859, 22880009, 20031458, 21277177, 22753591
- NOC2L: PMID 20407688, 24409713, 24530587, 23736386, 23876109, 22705674
- PRSS3: PMID 23968691, 23778981, 20363745, 24486582, 20024799, 22633222
- NPHS1 (NPHS1 adhesion molecule, nephrin): PMID 22773579, 23171171, 23692978, 20179865, 23794426, 23031407
- DSC2: PMID 24476567, 24366532, 24750730, 22835768, 21999985, 24507287
- F9: PMID 22788373, 22788373, 21034764, 21034764, 22982480, 24700183
- GLRX: PMID 22648419, 22648419, 20737429, 24816595, 20566629, 24522867
- ICAM1: PMID 20544302, 20544302, 24013775, 21946535, 21946535, 22139749
- PITX1: PMID 21648471, 22535172, 24597308, 24592197, 21125208, 20736253
- TRPM2: PMID 21242307, 22130675, 22750002, 23468063, 23398536, 21695420
- HBB: PMID 24895542, 20213346, 22241149, 21666979, 23197044, 23122687
- CHMP2B: PMID 23055972, 24089420, 22068728, 22442359, 22465424, 19820055
- PLXNA3: PMID 20692364, 20717553, 23990258, 20717526, 22319340, 22344401
- IGLL2P: PMID 23587020, 22878102, 24118863, 23530765, 22004485, 22789105
- SCO2 (synthesis of cytochrome C oxidase 2): PMID 20136502, 21563821, 23345593, 23643385, 23818984, 22515166
- MDK: PMID 20444414, 19838760, 20444417, 20044148, 20831904, 20084666
- CASP8: PMID 23314331, 22000994, 22951949, 19966593, 24737979, 22276220
- PTPN1: PMID 20383386, 21708098, 21708098, 21618062, 21618062, 22027948
- NR4A3: PMID 22370201, 24182398, 20579685, 20627407, 21216093, 21145651
- TXN: PMID 23623075, 24723925, 21181421, 21181421, 23642141, 23750221
- DAND5: PMID 22172574, 22172574, 22962276, 24132751, 20858537, 21167140
- MMP9: PMID 22528774, 22528774, 20227693, 20354546, 22065244, 22065244
- BBS9: PMID 23893982, 21710986, 22818476, 24721314, 23270245, 21105653
- DNER: PMID 22281115, 24419589, 20149647, 22835768, 23646676, 23837308
- MMEL1: PMID 22385396, 21696821, 23966331, 19960026, 20589322
- PAH: PMID 22097026, 21619715, 21549399, 19903567, 20045551, 21865025
- COX11: PMID 22248670, 20524628, 23818984, 20335176, 21821119, 21821119
- KRT10: PMID 22825716, 21563821, 21864503, 24967972, 24962574, 23123662
- LYZ: PMID 22329242, 23975279, 23603310, 22561370, 22698372, 23572262
- TYR: PMID 22967592, 21416076, 22407568, 21963856, 22731989, 19690900
- PTGS1: PMID 20700628, 22937827, 21543521, 21984018, 20878365, 24403053
- FN1: PMID 22849152, 21609765, 22514602, 22344401, 21695420, 22817606
- INS: PMID 22067787, 20734864, 20946186, 24419384, 21193294, 20809272
- CBX8 (chromobox 8): PMID 23699667, 22493454, 21545109, 24658653, 23053530, 22153245
- CYLD: PMID 21456212, 22951263, 24400989, 24753002, 23732175, 23898785
- BCL2: PMID 21182165, 20184758, 21607610, 20946545, 21487404, 21911303
- SLC7A1: PMID 23353058, 22511216, 21529942, 24829115, 20391698, 20127410
- CD4: PMID 23135169, 23732699, 23289009, 21546427, 22502622, 21734379
- DNMT1: PMID 22427178, 24595490, 24392950, 23134680, 21387752
- IGLL1: PMID 21251132, 21806179, 23430815, 22979954, 23126916, 22698682
- AKR1B1: PMID 24785266, 23915383, 23516834, 24488778, 20496120, 21945728
- HSPA4: PMID 21720676, 22726425, 24530726, 23402923, 23294298, 19496024
- ACSM3: PMID 21891833, 23031831, 23959870, 23959870, 23132597, 21943748
- MTNR1B: PMID 23237849, 20737243, 20945374, 20349027, 25097305, 24635746
- ROS1: PMID 22041098, 23518582, 23603941, 23333964, 22227118, 21864811
- HEPH: PMID 20348389, 22170436, 23640881, 20502350, 22961397, 19820055
- CFB: PMID 23713571, 25055224, 24981214, 23510161, 24998057, 24895776
- CYP2B6: PMID 23583597, 20696237, 24713513, 24713513, 24736522
- SPARC (secreted protein acidic and cysteine rich): PMID 22792710, 21609765, 22702812, 24290605, 20349027, 22899728
- PRDX2: PMID 21116546, 22687559, 21264406, 22114745, 22039779, 23240680
- SOD2: PMID 21280062, 23339633, 19783618, 24955214, 20097690, 22197700
- PARN: PMID 21684198, 24813105, 24791911, 24664335, 24338052, 24628670
- ACHE: PMID 23478165, 24081685, 24699729, 23196370, 23354609, 21960039
- TP53: PMID 23021842, 23314331, 20875833, 21128791, 20193110, 24445997
- PLCB4: PMID 20534491, 24910638, 20974973, 20335405, 20351114, 20444417
- HMOX1: PMID 23851056, 23851056, 23900305, 20452388, 20302851, 21142715
- LCN1: PMID 24383886, 24645494, 22890983, 21322945, 21420236, 21336648
- CP: PMID 20097602, 22006222, 24343105, 21892589, 21419523, 20091772
- WDTC1: PMID 21620997, 21245541, 23716140, 24446197, 22201447, 24911264
- RHO: PMID 22436585, 24226809, 21524648, 23166778, 24160731, 23761385
- CXCR1: PMID 22070671, 22349590, 20078094, 23649977, 20337491, 22473954
- BCR: PMID 24964582, 19945221, 20632089, 20969985, 20473633, 23618902
- IGFBP1: PMID 22367704, 22367704, 22746182, 22180012, 22180012, 21870079
- CD2: PMID 21364296, 24050604, 24594581, 24192791, 22319073, 24901737
- KCNJ14: PMID 22949686, 19231146, 22262909, 22788907, 21120626, 24804206
- GSTK1: PMID 24738425, 20400174, 20045512, 22037546, 21816234, 21541989
- FGF13: PMID 19854506, 21294443, 24113164, 24113164, 23572387, 21336648
- XDH (xanthine dehydrogenase): PMID 24147852, 21139229, 20400306, 20134238, 24903402, 21660547
- PGD: PMID 24078222, 23229194, 23660017, 24595737, 24854705, 24854705
- SCO1 (synthesis of cytochrome C oxidase 1): PMID 21041373, 22248670, 21333651, 24279864, 20136502, 21563821
- HP: PMID 22905252, 20494177, 21424216, 22923205, 24835970, 21943748
- PPT1: PMID 23033682, 24596465, 20435351, 20435351, 22159001, 24650723
- ALB: PMID 22666519, 22139498, 20650615, 22487989, 23441808, 23647192
- PGR: PMID 20217534, 23114735, 20967297, 23437846, 23386101, 21530095
- IL6: PMID 20411330, 23946654, 24251570, 21333594, 21333594, 22139496
- GTF2A1L: PMID 22428101, 24041260, 21084093, 22220749, 22551825, 24787038
- HFE: PMID 22610431, 24975482, 19640812, 19968254, 22318759, 22395570
- HSD17B6: PMID 21970821, 21471330, 24816595, 20566629, 23357331, 23110389
- ATP1B1: PMID 20526618, 24973591, 21789491, 19903200, 23001947, 20831904
- PRDX1: PMID 23318476, 22585085, 22102027, 22102027, 23851056, 22339086
- TPM3: PMID 23237849, 23800411, 22760644, 22760644, 23917727, 21977810
- NPC1: PMID 22269206, 21518405, 24901380, 21273508, 22526561, 24549332
- COX17: PMID 23900152, 20922212, 24204604, 20700628, 22937827, 20136502
- MTF1: PMID 22484022, 23012419, 21870250, 21870250, 22057392, 21820296
- CTRL: PMID 22422614, 23656859, 20514399, 24486582, 23142973, 23165409
- SULT1A3: PMID 22423227, 23340829, 24395081, 22751488, 21322530, 21599081
- PGP: PMID 24647148, 24645672, 24346321, 22239859, 21946413, 23733180
- LNPEP: PMID 22322880, 19768555, 22890509, 23617076, 24095996, 21870631
- TAS2R62P: PMID 21711854, 24128919, 20178978, 21174193, 21876828, 22717236
- TNFAIP1: PMID 24305255, 22224871, 24269115, 23233624, 23562297, 21053707
- LOX (lysyl oxidase): PMID 19746408, 21190048, 21188434, 20300581, 21106372, 21721263
- ACO1: PMID 22435664, 24895027, 20018591, 23680191, 22633261, 21920437
- ABCA1: PMID 23278806, 20036749, 22465980, 21911303, 20207050, 23401182
- APEX1: PMID 23898661, 21556706, 21696973, 21696973, 23791109, 24337968
- TFR2 (transferrin receptor 2): PMID 20164366, 20164366, 22457245, 22457245, 22383097, 22383097
- CASP3: PMID 23298240, 24467604, 24592701, 21452832, 23086609, 20070537
- ATP8A2: PMID 24550482, 22114745, 22668786, 24917681, 20602459, 21620997
- HTT: PMID 23980182, 20298220, 20209519, 25063332, 21454633, 23974869
- SNRPB: PMID 20638273, 22944254, 23777848, 20434836, 20828190, 24687791
- RNASEH2A (ribonuclease H2 subunit A): PMID 20036749, 22232013, 21911303, 23401182, 22540380, 24225134
- HPD: PMID 21295546, 23397571, 24379107, 20435357, 24184569, 20569931
- KAT8: PMID 22938725, 21852720, 20825199, 23925149, 24310609, 24712729
- SLC25A20: PMID 21516284, 21972564, 22792710, 21364296, 21152319, 24647148
- CCS: PMID 22320662, 20154138, 20717526, 24036897, 19856191, 20128885
- SLC17A5: PMID 20953126, 22404808, 21253890, 24475083, 21514009, 24620584
- KRT6B: PMID 21565388, 22163392, 20522078, 23769126, 24773513, 22849085
- HSD11B1: PMID 24096552, 23998054, 20567934, 20919745, 24901093, 22818623
